MAP3K6 (mitogen-activated protein kinase kinase kinase 6)
Homo sapiens, KEA3, mentha library

Content: binding partners from mentha

Interacting proteins (19):
RNF123 PRKAA2 HSP90AB1 PRKAB2 ASPM ERGIC2 CDC37 SHMT2 USP4 TNFSF13B HSP90AA1 UBAC1 FKBP5 MAP3K5 PCDHA4 XRCC5 YWHAG LIMD1 PLEKHO2
